Spina Bifida Cystica
Homo sapiens, Harmonizome dataset CTD Gene-Disease Associations

Link: http://ctdbase.org/detail.go?type=disease&acc=MESH:D016137
Set type: disease
Association: gene-disease associations by manual literature curation
Measurement: association by literature curation

Genes (52):
GFAP, CHRNA7, PAX3, GATA6, HOXA3, BMP4, MEOX1, PANK3, RDH10, ZIC1, NKX2-1, MEIS1, KAT6B, CD44, MLPH, IGSF1, FEZ1, PDE10A, TMEM163, ADAM19, SPAG9, STEAP1, RUNX1T1, MYOF, STRA6,
NFYB, TFRC, LMO7, ADCY7, ARF1, MSX1, TWIST1, CDH1, GLIPR1, GM2A, HEY1, TAGLN2, LAMB1, NIBAN1, RAMP2, RAC2, SFTPC, IVL, TUBA4A, RBBP4, FAT1, CREB1, CRABP2, GATA2, FOXA2,
RARG, CYP26B1
